# ONECUT2 (one cut homeobox 2) (part 3 of 5)

Organism: Homo sapiens
Source: GTRD 20.06
Method: at least one ChIP-seq meta-cluster of the factor in the promoter, -1000 to +100 bp from the transcription start site

Bound genes, continued:
ENSG00000258582 ENSG00000258591 ENSG00000258627 ENSG00000258628 ENSG00000258633 ENSG00000258653 ENSG00000258677 ENSG00000258689 ENSG00000258690 ENSG00000258691 ENSG00000258711 ENSG00000258718 ENSG00000258728 ENSG00000258739 ENSG00000258744 ENSG00000258754 ENSG00000258788 ENSG00000258813 ENSG00000258825 ENSG00000258829 ENSG00000258856 ENSG00000258881 ENSG00000258896 ENSG00000258924 ENSG00000258948
ENSG00000258957 ENSG00000258964 ENSG00000258981 ENSG00000258993 ENSG00000258995 ENSG00000259013 ENSG00000259020 ENSG00000259039 ENSG00000259050 ENSG00000259051 ENSG00000259059 ENSG00000259060 ENSG00000259074 ENSG00000259078 ENSG00000259084 ENSG00000259088 ENSG00000259106 ENSG00000259148 ENSG00000259164 ENSG00000259171 ENSG00000259196 ENSG00000259205 ENSG00000259215 ENSG00000259217 ENSG00000259228
ENSG00000259246 ENSG00000259265 ENSG00000259273 ENSG00000259279 ENSG00000259280 ENSG00000259287 ENSG00000259288 ENSG00000259301 ENSG00000259304 ENSG00000259315 ENSG00000259342 ENSG00000259347 ENSG00000259349 ENSG00000259354 ENSG00000259358 ENSG00000259372 ENSG00000259375 ENSG00000259378 ENSG00000259381 ENSG00000259389 ENSG00000259404 ENSG00000259430 ENSG00000259450 ENSG00000259459 ENSG00000259461
ENSG00000259477 ENSG00000259490 ENSG00000259498 ENSG00000259500 ENSG00000259531 ENSG00000259532 ENSG00000259544 ENSG00000259562 ENSG00000259565 ENSG00000259572 ENSG00000259577 ENSG00000259579 ENSG00000259602 ENSG00000259630 ENSG00000259641 ENSG00000259685 ENSG00000259686 ENSG00000259700 ENSG00000259722 ENSG00000259747 ENSG00000259918 ENSG00000259943 ENSG00000259983 ENSG00000260018 ENSG00000260031
ENSG00000260057 ENSG00000260103 ENSG00000260170 ENSG00000260213 ENSG00000260239 ENSG00000260240 ENSG00000260285 ENSG00000260341 ENSG00000260342 ENSG00000260479 ENSG00000260493 ENSG00000260519 ENSG00000260526 ENSG00000260537 ENSG00000260565 ENSG00000260572 ENSG00000260590 ENSG00000260618 ENSG00000260641 ENSG00000260650 ENSG00000260658 ENSG00000260682 ENSG00000260690 ENSG00000260714 ENSG00000260782
ENSG00000260815 ENSG00000260828 ENSG00000260927 ENSG00000261017 ENSG00000261047 ENSG00000261094 ENSG00000261227 ENSG00000261265 ENSG00000261303 ENSG00000261317 ENSG00000261349 ENSG00000261423 ENSG00000261431 ENSG00000261439 ENSG00000261475 ENSG00000261485 ENSG00000261553 ENSG00000261574 ENSG00000261575 ENSG00000261617 ENSG00000261628 ENSG00000261635 ENSG00000261637 ENSG00000261647 ENSG00000261804
ENSG00000261832 ENSG00000261868 ENSG00000262067 ENSG00000262322 ENSG00000262492 ENSG00000262660 ENSG00000262703 ENSG00000262708 ENSG00000262759 ENSG00000262777 ENSG00000262879 ENSG00000263096 ENSG00000263219 ENSG00000263293 ENSG00000263312 ENSG00000263366 ENSG00000263368 ENSG00000263370 ENSG00000263433 ENSG00000263453 ENSG00000263648 ENSG00000263748 ENSG00000263809 ENSG00000263917 ENSG00000263934
ENSG00000264057 ENSG00000264176 ENSG00000264186 ENSG00000264503 ENSG00000264538 ENSG00000264545 ENSG00000264630 ENSG00000264689 ENSG00000264958 ENSG00000264971 ENSG00000265099 ENSG00000265125 ENSG00000265352 ENSG00000265402 ENSG00000265437 ENSG00000265818 ENSG00000265853 ENSG00000265946 ENSG00000266076 ENSG00000266079 ENSG00000266155 ENSG00000266188 ENSG00000266202 ENSG00000266270 ENSG00000266289
ENSG00000266304 ENSG00000266416 ENSG00000266441 ENSG00000266527 ENSG00000266561 ENSG00000266575 ENSG00000266673 ENSG00000266820 ENSG00000266865 ENSG00000266885 ENSG00000266904 ENSG00000266906 ENSG00000266973 ENSG00000267002 ENSG00000267014 ENSG00000267032 ENSG00000267046 ENSG00000267076 ENSG00000267097 ENSG00000267101 ENSG00000267112 ENSG00000267147 ENSG00000267150 ENSG00000267162 ENSG00000267170
ENSG00000267173 ENSG00000267174 ENSG00000267178 ENSG00000267179 ENSG00000267209 ENSG00000267228 ENSG00000267264 ENSG00000267287 ENSG00000267314 ENSG00000267315 ENSG00000267325 ENSG00000267340 ENSG00000267360 ENSG00000267402 ENSG00000267452 ENSG00000267456 ENSG00000267530 ENSG00000267561 ENSG00000267570 ENSG00000267582 ENSG00000267591 ENSG00000267594 ENSG00000267604 ENSG00000267611 ENSG00000267634
ENSG00000267653 ENSG00000267662 ENSG00000267678 ENSG00000267708 ENSG00000267740 ENSG00000267741 ENSG00000267744 ENSG00000267775 ENSG00000267779 ENSG00000267827 ENSG00000267858 ENSG00000268080 ENSG00000268173 ENSG00000268266 ENSG00000268364 ENSG00000268400 ENSG00000268473 ENSG00000268714 ENSG00000268744 ENSG00000268991 ENSG00000269012 ENSG00000269014 ENSG00000269054 ENSG00000269145 ENSG00000269237
ENSG00000269519 ENSG00000269549 ENSG00000269590 ENSG00000269681 ENSG00000269749 ENSG00000269842 ENSG00000269961 ENSG00000269998 ENSG00000270069 ENSG00000270090 ENSG00000270093 ENSG00000270136 ENSG00000270192 ENSG00000270269 ENSG00000270287 ENSG00000270299 ENSG00000270313 ENSG00000270321 ENSG00000270342 ENSG00000270378 ENSG00000270413 ENSG00000270491 ENSG00000270513 ENSG00000270516 ENSG00000270552
ENSG00000270558 ENSG00000270570 ENSG00000270587 ENSG00000270612 ENSG00000270614 ENSG00000270618 ENSG00000270619 ENSG00000270620 ENSG00000270666 ENSG00000270689 ENSG00000270695 ENSG00000270767 ENSG00000270799 ENSG00000270876 ENSG00000270902 ENSG00000270954 ENSG00000270969 ENSG00000270976 ENSG00000271040 ENSG00000271064 ENSG00000271072 ENSG00000271086 ENSG00000271099 ENSG00000271100 ENSG00000271128
ENSG00000271177 ENSG00000271187 ENSG00000271200 ENSG00000271214 ENSG00000271253 ENSG00000271264 ENSG00000271269 ENSG00000271275 ENSG00000271277 ENSG00000271298 ENSG00000271335 ENSG00000271355 ENSG00000271358 ENSG00000271385 ENSG00000271423 ENSG00000271430 ENSG00000271456 ENSG00000271484 ENSG00000271494 ENSG00000271538 ENSG00000271543 ENSG00000271558 ENSG00000271560 ENSG00000271611 ENSG00000271612
ENSG00000271621 ENSG00000271784 ENSG00000271849 ENSG00000271853 ENSG00000271919 ENSG00000271991 ENSG00000272146 ENSG00000272162 ENSG00000272195 ENSG00000272205 ENSG00000272250 ENSG00000272273 ENSG00000272281 ENSG00000272298 ENSG00000272346 ENSG00000272367 ENSG00000272407 ENSG00000272410 ENSG00000272436 ENSG00000272459 ENSG00000272508 ENSG00000272554 ENSG00000272579 ENSG00000272601 ENSG00000272657
ENSG00000272660 ENSG00000272692 ENSG00000272721 ENSG00000272741 ENSG00000272762 ENSG00000272822 ENSG00000272865 ENSG00000272869 ENSG00000272888 ENSG00000272894 ENSG00000272896 ENSG00000272916 ENSG00000272921 ENSG00000272989 ENSG00000273025 ENSG00000273046 ENSG00000273062 ENSG00000273129 ENSG00000273167 ENSG00000273217 ENSG00000273234 ENSG00000273252 ENSG00000273259 ENSG00000273270 ENSG00000273272
ENSG00000273297 ENSG00000273389 ENSG00000273444 ENSG00000273541 ENSG00000273586 ENSG00000273595 ENSG00000273596 ENSG00000273639 ENSG00000273654 ENSG00000273674 ENSG00000273701 ENSG00000273734 ENSG00000273736 ENSG00000273750 ENSG00000273763 ENSG00000273948 ENSG00000274004 ENSG00000274055 ENSG00000274064 ENSG00000274149 ENSG00000274197 ENSG00000274230 ENSG00000274317 ENSG00000274396 ENSG00000274605
ENSG00000274680 ENSG00000274732 ENSG00000274755 ENSG00000274864 ENSG00000274878 ENSG00000274944 ENSG00000274985 ENSG00000275011 ENSG00000275017 ENSG00000275201 ENSG00000275231 ENSG00000275348 ENSG00000275359 ENSG00000275414 ENSG00000275419 ENSG00000275515 ENSG00000275550 ENSG00000275559 ENSG00000275613 ENSG00000275634 ENSG00000275646 ENSG00000275656 ENSG00000275693 ENSG00000275787 ENSG00000275826
ENSG00000275827 ENSG00000275839 ENSG00000275871 ENSG00000275929 ENSG00000275939 ENSG00000275958 ENSG00000275981 ENSG00000276030 ENSG00000276039 ENSG00000276055 ENSG00000276067 ENSG00000276073 ENSG00000276089 ENSG00000276116 ENSG00000276141 ENSG00000276150 ENSG00000276214 ENSG00000276362 ENSG00000276514 ENSG00000276521 ENSG00000276569 ENSG00000276690 ENSG00000276992 ENSG00000277108 ENSG00000277129
ENSG00000277306 ENSG00000277324 ENSG00000277426 ENSG00000277542 ENSG00000277583 ENSG00000277670 ENSG00000277694 ENSG00000277752 ENSG00000277966 ENSG00000277981 ENSG00000277994 ENSG00000278004 ENSG00000278040 ENSG00000278102 ENSG00000278206 ENSG00000278215 ENSG00000278217 ENSG00000278275 ENSG00000278324 ENSG00000278382 ENSG00000278388 ENSG00000278448 ENSG00000278451 ENSG00000278482 ENSG00000278582
ENSG00000278592 ENSG00000278593 ENSG00000278683 ENSG00000278684 ENSG00000278860 ENSG00000278883 ENSG00000278885 ENSG00000278898 ENSG00000278901 ENSG00000278913 ENSG00000278939 ENSG00000278952 ENSG00000278987 ENSG00000278988 ENSG00000278989 ENSG00000278995 ENSG00000278998 ENSG00000279002 ENSG00000279025 ENSG00000279029 ENSG00000279040 ENSG00000279049 ENSG00000279061 ENSG00000279066 ENSG00000279074
ENSG00000279084 ENSG00000279098 ENSG00000279100 ENSG00000279104 ENSG00000279108 ENSG00000279113 ENSG00000279130 ENSG00000279131 ENSG00000279132 ENSG00000279138 ENSG00000279142 ENSG00000279149 ENSG00000279166 ENSG00000279183 ENSG00000279197 ENSG00000279207 ENSG00000279221 ENSG00000279235 ENSG00000279236 ENSG00000279257 ENSG00000279259 ENSG00000279271 ENSG00000279302 ENSG00000279306 ENSG00000279319
ENSG00000279322 ENSG00000279329 ENSG00000279332 ENSG00000279340 ENSG00000279354 ENSG00000279356 ENSG00000279357 ENSG00000279368 ENSG00000279378 ENSG00000279391 ENSG00000279392 ENSG00000279397 ENSG00000279399 ENSG00000279419 ENSG00000279447 ENSG00000279479 ENSG00000279491 ENSG00000279503 ENSG00000279513 ENSG00000279518 ENSG00000279531 ENSG00000279534 ENSG00000279562 ENSG00000279576 ENSG00000279579
ENSG00000279581 ENSG00000279584 ENSG00000279586 ENSG00000279592 ENSG00000279593 ENSG00000279600 ENSG00000279602 ENSG00000279605 ENSG00000279628 ENSG00000279629 ENSG00000279632 ENSG00000279633 ENSG00000279641 ENSG00000279656 ENSG00000279657 ENSG00000279659 ENSG00000279663 ENSG00000279666 ENSG00000279677 ENSG00000279683 ENSG00000279689 ENSG00000279691 ENSG00000279692 ENSG00000279698 ENSG00000279701
ENSG00000279702 ENSG00000279703 ENSG00000279734 ENSG00000279758 ENSG00000279793 ENSG00000279798 ENSG00000279805 ENSG00000279815 ENSG00000279819 ENSG00000279821 ENSG00000279834 ENSG00000279840 ENSG00000279845 ENSG00000279849 ENSG00000279862 ENSG00000279894 ENSG00000279901 ENSG00000279904 ENSG00000279921 ENSG00000279924 ENSG00000279925 ENSG00000279946 ENSG00000279957 ENSG00000279960 ENSG00000279970
ENSG00000279977 ENSG00000279982 ENSG00000279993 ENSG00000280002 ENSG00000280010 ENSG00000280047 ENSG00000280050 ENSG00000280054 ENSG00000280060 ENSG00000280088 ENSG00000280092 ENSG00000280106 ENSG00000280109 ENSG00000280122 ENSG00000280127 ENSG00000280141 ENSG00000280151 ENSG00000280157 ENSG00000280159 ENSG00000280186 ENSG00000280193 ENSG00000280219 ENSG00000280243 ENSG00000280252 ENSG00000280265
ENSG00000280276 ENSG00000280298 ENSG00000280299 ENSG00000280303 ENSG00000280310 ENSG00000280320 ENSG00000280323 ENSG00000280326 ENSG00000280352 ENSG00000280365 ENSG00000280367 ENSG00000280398 ENSG00000280406 ENSG00000280417 ENSG00000280426 ENSG00000280451 ENSG00000280453 ENSG00000280554 ENSG00000280671 ENSG00000280744 ENSG00000280893 ENSG00000280904 ENSG00000280959 ENSG00000280987 ENSG00000281039
ENSG00000281071 ENSG00000281112 ENSG00000281137 ENSG00000281162 ENSG00000281192 ENSG00000281248 ENSG00000281295 ENSG00000281369 ENSG00000281469 ENSG00000281501 ENSG00000281584 ENSG00000281608 ENSG00000281613 ENSG00000281641 ENSG00000281656 ENSG00000281676 ENSG00000281781 ENSG00000281855 ENSG00000282100 ENSG00000282508 ENSG00000282682 ENSG00000282774 ENSG00000282827 ENSG00000282946 ENSG00000282949
ENSG00000282988 ENSG00000282995 ENSG00000283000 ENSG00000283064 ENSG00000283143 ENSG00000283156 ENSG00000283189 ENSG00000283228 ENSG00000283245 ENSG00000283269 ENSG00000283352 ENSG00000283366 ENSG00000283402 ENSG00000283403 ENSG00000283408 ENSG00000283421 ENSG00000283451 ENSG00000283472 ENSG00000283485 ENSG00000283512 ENSG00000283518 ENSG00000283549 ENSG00000283563 ENSG00000283582 ENSG00000283586
ENSG00000283623 ENSG00000283669 ENTPD1 ENTPD1-AS1 ENTPD3-AS1 ENTPD5 ENTPD6 ENTREP1 ENY2 EOGT EP300 EPB41 EPB41L1 EPB41L2 EPB41L3 EPB41L4A EPB41L4A-AS3 EPB41L5 EPC1 EPC2 EPCAM EPCIP-AS1 EPHA1 EPHA2 EPHA5
EPHA6 EPHA7 EPHB1 EPHB2 EPHB3 EPHB4 EPHX1 EPHX2 EPIC1 EPM2A EPM2A-DT EPN1 EPN2 EPN3 EPOP EPRS1 EPS15 EPS15-AS1 EPS8 EPSTI1 ERAP2 ERBB2 ERBB3 ERBIN ERC1
ERC2 ERCC1 ERCC2 ERCC3 ERCC4 ERCC6 ERCC6L2 ERCC6L2-AS1 ERCC8 ERG ERG28 ERGIC1 ERGIC2 ERGIC3 ERH ERI2 ERICH1 ERICH3 ERICH6 ERICH6-AS1 ERLEC1 ERLIN2 ERMAP ERMARD ERMN
ERMP1 ERO1B ERP27 ERP29 ERRFI1 ERVFRD-1 ERVK3-1 ERVW-1 ESAM ESAM-AS1 ESD ESF1 ESM1 ESR1 ESR2 ESRP1 ESRP2 ESRRG ESYT2 ETF1 ETFB ETFDH ETNK1-DT ETNK2 ETS1
ETS2 ETV1 ETV3 ETV3L ETV5 ETV6 EVI2B EVI5 EVL EVX2 EWSR1 EXOC1 EXOC4 EXOC5 EXOC5P1 EXOC6 EXOC6B EXOC7 EXOC8 EXOSC1 EXOSC10 EXOSC2 EXOSC3 EXOSC5 EXOSC8
EXOSC9 EXPH5 EXT2 EXTL2 EXTL3 EXTL3-AS1 EYA1 EYA2 EYA2-AS1 EYA3 EYA4 EYS EZH1 EZH2 EZR F10 F11 F13B F2RL1 F2RL2 FAABTP FABP4 FABP5 FABP6 FADD
FADS1 FADS2 FAF1 FAF2 FAF2P1 FAM107B FAM110A FAM110B FAM111A FAM111A-DT FAM111B FAM114A2 FAM117A FAM120A FAM120AOS FAM120B FAM133B FAM135A FAM13A FAM13B FAM13C FAM149DP FAM151B FAM151B-DT FAM161B
FAM162A FAM169A FAM170B-AS1 FAM174B FAM174C FAM177B FAM180A FAM184A FAM185A FAM186B FAM193B FAM194C FAM204A FAM209A FAM215A FAM216A FAM217B FAM225A FAM227B FAM228A FAM228B FAM229B FAM240B FAM24B FAM3B
FAM3C FAM41C FAM43A FAM47B FAM47E FAM53B FAM66B FAM66C FAM76A FAM76B FAM78A FAM81A FAM81B FAM86DP FAM86FP FAM89B FAM91A1 FAM95C FAM9CP1 FANCA FANCB FANCD2 FANCD2OS FANCD2P2 FANCG
FANCM FANK1 FAP FAR2 FARP2 FARS2 FARS2-AS1 FARS2-AS2 FAS FASTK FASTKD1 FASTKD2 FASTKD3 FASTKD5 FAT2 FAT4 FAXDC2 FBH1 FBLN5 FBLN7 FBLP1 FBN3 FBRS FBXL18 FBXL19
FBXL2 FBXL20 FBXL3 FBXL5 FBXL9P FBXO11 FBXO16 FBXO21 FBXO24 FBXO25 FBXO27 FBXO3 FBXO33 FBXO34 FBXO34-AS1 FBXO38 FBXO41 FBXO42 FBXO46 FBXO5 FBXO7 FBXO8 FBXO9 FBXW4 FBXW7
FCF1P4 FCF1P5 FCGR2A FCHO2 FCHSD1 FCHSD2 FCRL3-AS1 FCRLA FCRLB FCSK FDCSP FDFT1 FDPSP1 FDPSP9 FDX2 FDXACB1 FECH FEN1 FER1L6-AS1 FERMT3 FEZ2 FEZF1 FEZF1-AS1 FFAR2 FGB
FGD4 FGD5 FGF1 FGF14 FGF5 FGF7P3 FGF9 FGFR1 FGFR1OP2 FGFR2 FGFR3P4 FGGY FGL1 FH FHAD1 FHAD1-AS1 FHDC1 FHIP1B FHIT FHL1 FHL2 FHOD1 FIBIN FIBP FIG4
FIGN FIP1L1 FITM1 FKBP15 FKBP1A FKBP3 FKBP4 FKBP6 FKBP6P2 FKBP8 FKBP9 FKBPL FLG FLG-AS1 FLJ40288 FLJ42393 FLJ46284 FLNB FLOT1 FLT1P1 FLVCR1 FLVCR1-DT FLYWCH1 FMC1 FMC1-LUC7L2
FMN1 FMN2 FMNL1 FMNL2 FMO1 FMO4 FMO5 FMO6P FMR1 FN1 FNBP1 FNBP1L FNBP4 FNDC3A FNDC3B FNDC7 FNIP1 FNIP2 FOCAD FOCAD-AS1 FOLH1 FOLR1 FOS FOSL2 FOXA2
FOXB1 FOXD3 FOXD3-AS1 FOXI3 FOXJ2 FOXJ3 FOXK2 FOXM1 FOXN2 FOXN3 FOXN3-AS1 FOXO1 FOXO3 FOXP1 FOXP2 FOXRED2 FPGS FPGT FPGT-TNNI3K FPR3 FRA10AC1 FRAS1 FREM3 FRG1 FRG1-DT
FRG1BP FRG1CP FRG1HP FRK FRMD1 FRMD3 FRMD4A FRMD4B FRMD6 FRMD7 FRMPD2 FRRS1 FRRS1L FRS2 FRY FRYL FSBP FSCB FSD1L FSHB FSIP1 FST FSTL4 FTCD FTCDNL1
FTH1 FTH1P25 FTLP10 FTLP19 FTO FTSJ1 FTSJ3 FUBP1 FURIN FUT5 FUT8 FUZ FXN FXR1 FXR2 FXYD3 FYB2 FYCO1 FYN FYRD1 FYTTD1 FZD1 FZD6 FZR1 G2E3
G3BP1P1 G3BP2 GAA GAB1 GAB2 GAB4 GABARAP GABARAPL1 GABARAPL3 GABBR1 GABBR2 GABPB1 GABPB2 GABRA1 GABRA2 GABRA4 GABRA5 GABRA6 GABRB3 GABRE GABRP GABRR2 GAD1 GAD3P GADD45A
GAL3ST3 GALC GALK2 GALM GALNT1 GALNT10 GALNT11 GALNT12 GALNT13 GALNT13-AS1 GALNT14 GALNT16 GALNT18 GALNT2 GALNT5 GALNT7 GALNT7-DT GALT GAPDHP22 GAPDHP46 GAPDHP51 GAPDHP55 GAPDHP58 GAPDHP74 GAPT
GAPVD1 GAREM1 GARIN2 GARNL3 GARRE1 GARS1 GART GAS2 GAS2L1P2 GAS2L3 GAS5 GASK1B GASK1B-AS1 GATA2 GATA3 GATA3-AS1 GATA6 GATAD1 GATAD2A GATAD2B GATB GATM GBA1 GBA1LP GBE1
GBP1 GBP4 GBP5 GBP7 GC GCA GCC2 GCFC2 GCLC GCLM GCNT2 GCNT3 GCNT4 GCNT7 GCSAML GDAP2 GDE1 GDF9 GDI2 GDI2P2 GDPD1 GEMIN2 GEMIN4 GEMIN8 GEN1
GET1 GFER GFM1 GFM2 GFPT1 GFPT2 GGA2 GGA3 GGACT GGCT GGCTP1 GGN GGPS1 GGT7 GHET1 GHRHR GID4 GID8 GIGYF2 GIMAP2 GIN1 GINS1 GINS3 GIPC2 GIT2
GJA9 GJB1 GJB7 GJE1 GK GLA GLCCI1 GLCE GLDC GLG1 GLI2 GLI3 GLIPR1L1 GLIPR1L2 GLIS1 GLIS2 GLIS3 GLMN GLP2R GLRA1 GLRA3 GLRX GLRX2 GLRX3 GLRX5
GLS GLT8D1 GLT8D2 GLUD1P2 GLUD1P3 GLUL GLYAT GLYATL1 GLYCTK GMDS GMEB1 GMFB GMPR2 GMPS GNA11 GNA12 GNAI1 GNAI3 GNAL GNAO1 GNAO1-DT GNAQ GNAS GNAT3 GNB1
GNB2 GNB4 GNB5 GNE GNG10 GNG12-AS1 GNG2 GNG4 GNG5 GNL2P1 GNL3 GNPAT GNPDA1 GNPDA2 GNPNAT1 GNPTAB GNRHR GNS GOLGA1 GOLGA2P1 GOLGA2P5 GOLGA4 GOLGA4-AS1 GOLGA5 GOLGA7
GOLGB1 GOLIM4 GOLM1 GOLPH3 GOLT1A GON4L GORAB GORASP1 GORASP2 GOSR1 GOT1 GOT1-DT GOT1L1 GOT2 GOT2P3 GP2 GP5 GP6 GPA33 GPAM GPAT3 GPAT4 GPATCH2 GPATCH3 GPATCH8
GPBP1 GPBP1L1 GPC3 GPC5 GPD1L GPD2 GPHN GPHRA GPHRB GPI GPLD1 GPM6A GPM6A-AS1 GPN2 GPN2-AS1 GPN3 GPNMB GPR107 GPR137C GPR143 GPR143YP GPR155 GPR158 GPR160 GPR171
GPR199P GPR21 GPR35 GPR39 GPR42 GPR85 GPR87 GPR89P GPRACR GPRASP3 GPRC5C GPRC6A GPRIN1 GPSM2 GPX2 GPX3 GPX5 GRAMD1B GRAMD1C GRAMD2B GRAMD4P3 GRAMD4P8 GRAP2 GRB10 GRB14
GRB2 GREB1 GREB1L GREM2 GRHL2 GRHL3 GRHPR GRIA2 GRID2 GRIK4 GRIN2A GRIN3A GRIP1 GRK4 GRK5 GRK6 GRM2 GRM7 GRM8 GRPEL1 GRPEL2 GRSF1 GRWD1 GSAP GSDMC
GSDME GSE1 GSK3B GSK3B-DT GSKIP GSPT1 GSR GSS GSTA1 GSTA5 GSTA6P GSTCD GSTK1 GSTM4 GSTO2 GSTP1 GTF2B GTF2E2 GTF2F1 GTF2F2 GTF2H1 GTF2H2C GTF2H3 GTF2H4 GTF2IP12
GTF2IRD2B GTF3A GTF3C1 GTF3C2-AS2 GTF3C3 GTPBP1 GTPBP3 GTPBP4 GTPBP8 GTSF1 GUCA1A GUCD1 GUSBP1 GUSBP2 GVQW3 GXYLT2 GYG1 GYG2P2 GYS2 GZF1 GZMA GZMH GZMK H1-2 H1-4
H1-9P H2AC13 H2AC15 H2AC20 H2AC21 H2AC7 H2AC8 H2AZ2-DT H2BC13 H2BC15 H2BC20P H2BC21 H2BC5 H2BC7 H2BC8 H3-3A H3-3B H3C10 H3C12 H3C13 H3C6 H3C9P H3P3 H3P30 H4C1
H4C16 H4C3 H4C8 H6PD HABP2 HACD1 HACE1 HACL2 HADHA HADHB HAGH HAMP HAP1 HAPLN1 HARS1 HARS2 HASPIN HAUS2 HAUS6P1 HAVCR2 HAX1 HBB HBEGF HBP1 HBS1L
HCFC2 HCG15 HCG20 HCG25 HDAC1 HDAC11 HDAC2 HDAC3 HDAC4 HDAC9 HDC HDDC2 HDGFL3 HDHD2 HDX HEATR5A HEATR5A-DT HEATR5B HEBP2 HECTD1 HECTD4 HECW2-AS1 HEG1 HELB HELLS
HELQ HELZ HEMGN HEPN1 HERC1 HERC2 HERC3 HERC4 HERC5 HERPUD1 HERPUD2 HERPUD2-AS1 HES4 HEXB HEXD HEXIM2 HEY1 HEY2-AS1 HFE HGSNAT HHIP HHLA1 HHLA2 HIBADH HIBCH
HIC2 HIF1A HIGD1AP13 HIGD2B HIKESHI HIKESHIP3 HINT1 HINT2 HINT3 HIP1 HIP1R HIPK2 HISLA HIVEP1 HIVEP2 HIVEP3 HJV HKDC1 HLA-C HLA-DMA HLA-DPB1 HLA-DRA HLCS HLTF HM13
HMBOX1 HMCES HMCN1 HMG20A HMG20B HMGA2 HMGB1 HMGB1P13 HMGB1P50 HMGB2 HMGB3P22 HMGB3P25 HMGB3P3 HMGB3P4 HMGCR HMGCS1 HMGCS2 HMGN1 HMGN1P13 HMGN1P14 HMGN1P15 HMGN1P33 HMGN1P6 HMGN1P8 HMGN2P22
HMGN2P26 HMGN3 HMGN4 HMGN5 HMGXB4 HMOX2 HNF4A HNF4A-AS1 HNF4G HNRNPA1 HNRNPA1P17 HNRNPA1P21 HNRNPA1P42 HNRNPA1P57 HNRNPA3 HNRNPA3P11 HNRNPA3P5 HNRNPA3P7 HNRNPC HNRNPCL2 HNRNPCP8 HNRNPD HNRNPH1 HNRNPH2 HNRNPH3
HNRNPK HNRNPL HNRNPLL HNRNPLP1 HNRNPR HNRNPU HNRNPUL2 HOATZ HOGA1 HOMER1 HOMER2 HOOK1 HOOK2 HOOK3 HOTAIR HOTAIRM1 HOXA-AS3 HOXA1 HOXA10 HOXA11-AS HOXA3 HOXA9 HOXB7 HOXB8 HOXB9
HOXC11 HOXC13 HOXC4 HP HPCAL1 HPGD HPN HPS1 HPS3 HPS4 HPS5 HRAT17 HRGP2 HRH1 HRNR HSD11B1L HSD17B10 HSD17B11 HSD17B12 HSD17B2 HSD17B4 HSD17B7 HSD3B1 HSD3B2 HSDL1
HSF2BP HSH2D HSP90AA1 HSP90AB2P HSP90AB7P HSP90B2P HSPA14 HSPA1B HSPA4 HSPA4L HSPA6 HSPA8 HSPA8P4 HSPA9 HSPB1 HSPB8 HSPBAP1 HSPBAP1P1 HSPD1 HSPE1P1 HSPE1P28 HSPH1 HTD2 HTR2B HTR3B
HTR3C HTR3D HTR5A HTT HUPCOS HUS1 HUWE1 HYAL4 HYCC2 IAPP IARS1 IARS2 IBTK ICA1 ICA1L ICE1 ICE2 ID2 ID2-AS1 IDE IDH1 IDH1-AS1 IDH3B IDH3G IDNK
IDO1 IDS IER2 IER3IP1 IFFO2 IFI16 IFI27L1 IFI27L2 IFI35 IFI44 IFI44L IFI6 IFIT2 IFIT3 IFIT5 IFNA21 IFNAR1 IFNWP19 IFRD1 IFT122 IFT20 IFT38 IFT43 IFT46 IFT57
IFT70B IFT74 IFT74-AS1 IFT80 IFT88 IFTAP IGBP1P5 IGDCC3 IGDCC4 IGF1R IGF2BP2 IGF2BP3 IGFL2 IGFL4 IGFLR1 IGHV1-58 IGHV3-20 IGHV3-22 IGHV3-25 IGHV3-29 IGHV3-30 IGHV3-42 IGHV3-43 IGHV3-57 IGHV3-62
IGHV3-63 IGHV3-74 IGHV3-76 IGHVII-44-2 IGHVII-49-1 IGHVIII-38-1 IGHVIII-5-1 IGKJ2 IGKJ3 IGKJ4 IGKV3OR22-2 IGKV4-1 IGLV2-23 IGLV2-28 IGLV3-12 IGLV3-21 IGLV3-32 IGLV7-46 IGLVVII-41-1 IGSF10 IGSF11 IGSF5 IGSF9 IK IKBKB
IKBKE IKZF1 IKZF2 IKZF4 IKZF5 IL10RA IL10RB IL13RA2 IL15 IL15RA IL16 IL17RB IL18R1 IL1A IL1B IL1R1 IL1RAP IL1RAPL1 IL1RN IL2 IL20 IL2RG IL31RA IL33R IL36RN
IL4 IL40 IL4R IL5 IL5RA IL6 IL6R IL6ST IL6ST-DT IL7 IL7R ILF2 ILF3 ILK ILRUN IMMP1L IMMP2L IMMT IMP3 IMPACT IMPDH1 IMPG1 INAVA ING3 INHBA
INIP INKA1 INKA2 INO80 INO80B INO80B-WBP1 INPP1 INPP5B INPP5K INSIG2 INSM2 INTS10 INTS12 INTS13 INTS14 INTS2 INTS3 INTS5 INTS6 INTS6-AS1 INTS7 INTS8 INTS9 INTU IP6K2
IPO11 IPO13 IPO5 IPO7 IPO8 IPO9 IPO9-AS1 IPPK IQCA1-AS1 IQCE IQCF1 IQCH IQCH-AS1 IQCK IQCN IQGAP1 IQGAP2 IQUB IRAG1-AS1 IRAG2 IRAK4 IREB2 IRF1 IRF2 IRF2-DT
IRF2BP2 IRF2BPL IRF3 IRF6 IRF9 IRX3 ISCU ISG15 ISG20 ISG20L2 ISL1 ISL1-DT ISOC1 ISOC2 IST1 ISX ISY1 ITCH ITFG1 ITGA1 ITGA2 ITGA3 ITGA4 ITGA6 ITGA9
ITGAE ITGAV ITGB1 ITGB5 ITGB6 ITGB8 ITIH1 ITIH5 ITK ITPK1 ITPKB-IT1 ITPKC ITPR1 ITPR1-DT ITPR2 ITPRID2 ITPRIP ITSN1 ITSN2 IVL IVNS1ABP IWS1 IYD JADE1 JAGN1
JAKMIP1 JAKMIP2 JAM2 JAM3 JAML JAZF1 JCAD JDP2 JHY JKAMP JMJD1C JMJD4 JMJD4P1 JMJD7 JMJD7-PLA2G4B JMY JOSD1 JPH1 JPH4 JPT1 JSRP1 JTB JTB-DT JTBP1 JUNB
JUND KALRN KANK1 KANK1-AS1 KANK3 KANK4 KANSL1 KANSL1L KANSL2 KANSL3 KAT6A KAT7 KATNAL1 KAZN KBTBD11-OT1 KBTBD12 KBTBD2 KBTBD3 KBTBD4 KBTBD6 KBTBD6-DT KC6 KCNAB1 KCNC3 KCND2
KCND3-IT1 KCNE1 KCNH6 KCNH7 KCNH8 KCNIP3 KCNIP4 KCNJ1 KCNJ10 KCNJ13 KCNJ15 KCNJ16 KCNK1 KCNK16 KCNK2 KCNK4 KCNMA1-AS1 KCNMB2 KCNMB4 KCNQ3 KCNQ5-IT1 KCNS3 KCNT2 KCTD1 KCTD15
KCTD2 KCTD20 KCTD21 KCTD3 KCTD5 KCTD8 KCTD9 KDELR2 KDF1 KDM1A KDM1B KDM2A KDM3A KDM3B KDM4A KDM4B KDM4C KDM4D KDM5A KDM5B KDM5C KDM5D KDM7A KDM8 KDR
KDSR KDSR-DT KEAP1 KERA KGD4 KHDC1 KHDC4 KHDRBS1 KHNYN KIAA0232 KIAA0319 KIAA0319L KIAA0408 KIAA0513 KIAA0586 KIAA0753 KIAA0825 KIAA0930 KIAA1191 KIAA1217 KIAA1328 KIAA1671 KIDINS220 KIF11 KIF13A
KIF13B KIF14 KIF15 KIF18A KIF1B KIF21A KIF23 KIF26B KIF27 KIF2A KIF2C KIF3A KIF3B KIF4B KIF5B KIF5C KIF6 KIFAP3 KIFBP KIFC2 KIFC3 KILH KIN KISS1 KIZ
KLF14 KLF17P2 KLF3 KLF4 KLF5 KLF6 KLHDC10 KLHDC2 KLHDC3 KLHDC9 KLHL10 KLHL13 KLHL2 KLHL20 KLHL21 KLHL22 KLHL24 KLHL25 KLHL27 KLHL3 KLHL35 KLHL38 KLHL4 KLHL41 KLHL6
KLHL6-AS1 KLHL7 KLHL8 KLHL9 KLK10 KLK2 KLK8 KLKB1 KLLN KLRC1 KLRC4 KLRD1 KLRG1 KLRK1 KMT2A KMT2C KMT2D KMT2E KMT5A KMT5AP3 KNL1 KNSTRN KNTC1 KPNA1 KPNA2
KPNA4 KPNA5 KPNA6 KPNB1 KRABD1-AS1 KRAS KREMEN1 KRIT1 KRR1 KRT10 KRT10-AS1 KRT12 KRT14 KRT18P13 KRT18P3 KRT18P34 KRT18P46 KRT18P56 KRT18P57 KRT18P62 KRT2 KRT20 KRT223P KRT32 KRT37
KRT40 KRT42P KRT6A KRT7 KRT7-AS KRT8 KRT80 KRT8P12 KRT8P14 KRT8P43 KRT8P47 KRT8P9 KRTAP1-1 KRTAP1-4 KRTAP1-5 KRTAP12-4 KRTAP13-5P KRTAP15-1 KRTAP16-1 KRTAP2-3 KRTAP20-2 KRTAP20-4 KRTAP21-1 KRTAP23-1 KRTAP29-1
KRTAP3-1 KRTAP3-2 KRTAP4-1 KRTAP4-9 KSR1 KSR2 KTN1 KXD1 KY KYAT3 KYNU L29074.1 L2HGDH L3HYPDH L3MBTL1 L3MBTL3 LACTB LACTB2 LAD1 LAMA1 LAMA3 LAMA4 LAMB1 LAMB3 LAMC1
LAMC2 LAMP1 LAMP5 LAMTOR1 LAMTOR5 LAMTOR5-AS1 LANCL2 LAPTM4A LAPTM4B LARGE1 LARP1 LARP1B LARP4 LARP4B LARP7 LARS1 LARS2 LAT2 LATS1 LATS2 LBHD1 LBR LBX1-AS1 LCA5 LCA5L
LCE1F LCE2C LCE2D LCE3E LCEP2 LCMT1 LCN15 LCOR LCP1 LCP2 LCT LDAF1 LDAH LDB1 LDC1P LDHA LDHB LDLR LDLRAD3 LDLRAD4 LDLRAD4-AS1 LECT2 LEF1 LEKR1 LEMD1
LEMD2 LEMD3 LENG8 LENG8-AS1 LEPR LERFS LETM2 LFNG LGALS3 LGALS3BP LGALS8 LGALS8-AS1 LGALS9 LGMN LGR5 LHFPL5 LHX4 LHX6 LIFR LIFR-AS1 LIG3 LIG4 LIMA1 LIMCH1 LIMS1
LIMS1-AS1 LIMS2 LIN54 LINC-PINT LINC-ROR LINC00106 LINC00160 LINC00161 LINC00163 LINC00184 LINC00207 LINC00240 LINC00242 LINC00254 LINC00261 LINC00276 LINC00302 LINC00303 LINC00305 LINC00310 LINC00316 LINC00330 LINC00343 LINC00347 LINC00358
LINC00365 LINC00426 LINC00454 LINC00457 LINC00466 LINC00467 LINC00471 LINC00472 LINC00474 LINC00488 LINC00513 LINC00525 LINC00533 LINC00536 LINC00557 LINC00562 LINC00566 LINC00570 LINC00571 LINC00578 LINC00587 LINC00609 LINC00612 LINC00613 LINC00615
LINC00616 LINC00629 LINC00635 LINC00641 LINC00658 LINC00662 LINC00665 LINC00668 LINC00680 LINC00687 LINC00698 LINC00709 LINC00836 LINC00850 LINC00852 LINC00857 LINC00869 LINC00870 LINC00871 LINC00877 LINC00881 LINC00898 LINC00901 LINC00904 LINC00906
LINC00907 LINC00922 LINC00929 LINC00940 LINC00943 LINC00964 LINC00971 LINC00972 LINC00973 LINC00974 LINC01003 LINC01007 LINC01013 LINC01016 LINC01020 LINC01029 LINC01031 LINC01056 LINC01066 LINC01069 LINC01072 LINC01089 LINC01116 LINC01132 LINC01140
LINC01195 LINC01206 LINC01228 LINC01235 LINC01247 LINC01251 LINC01255 LINC01275 LINC01278 LINC01291 LINC01307 LINC01327 LINC01333 LINC01337 LINC01339 LINC01343 LINC01348 LINC01353 LINC01354 LINC01365 LINC01399 LINC01411 LINC01426 LINC01431 LINC01435
LINC01436 LINC01443 LINC01444 LINC01471 LINC01480 LINC01482 LINC01485 LINC01495 LINC01500 LINC01503 LINC01505 LINC01511 LINC01541 LINC01549 LINC01551 LINC01555 LINC01559 LINC01562 LINC01569 LINC01572 LINC01586 LINC01587 LINC01592 LINC01619 LINC01623
LINC01643 LINC01654 LINC01676 LINC01684 LINC01687 LINC01695 LINC01707 LINC01734 LINC01737 LINC01738 LINC01739 LINC01746 LINC01753 LINC01755 LINC01762 LINC01767 LINC01776 LINC01777 LINC01781 LINC01790 LINC01807 LINC01809 LINC01812 LINC01821 LINC01823
LINC01830 LINC01870 LINC01884 LINC01888 LINC01890 LINC01907 LINC01909 LINC01913 LINC01923 LINC01925 LINC01929 LINC01960 LINC01962 LINC01964 LINC01970 LINC01972 LINC01978 LINC01989 LINC01992 LINC02015 LINC02017 LINC02018 LINC02023 LINC02028 LINC02039
